Disease: muscular dystrophy-dystroglycanopathy type B2
Species: Danio rerio
Database: Alliance of Genome Resources disease annotations
Description: A muscular dystrophy-dystroglycanopathy type B that has material basis in homozygous or compound heterozygous mutation in the POMT2 gene on chromosome 14q24.3.
Identifier: DOID:0112380
Synonyms: congenital muscular dystrophy-dystroglycanopathy with impaired intellectual development, type B2; congenital muscular dystrophy-dystroglycanopathy with mental retardation, type B2; congenital muscular dystrophy, POMT2-related; MDDGB2; MUSCULAR DYSTROPHY-DYSTROGLYCANOPATHY (CONGENITAL WITH IMPAIRED INTELLECTUAL DEVELOPMENT), TYPE B, 2; MUSCULAR DYSTROPHY-DYSTROGLYCANOPATHY (CONGENITAL WITH INTELLECTUAL DISABILITY), TYPE B2
Parent terms: is a autosomal recessive disease; is a muscular dystrophy-dystroglycanopathy type B; is a intellectual disability
Evidence codes: IEA electronic annotation

Associated genes (1):
- pomt2 (protein-O-mannosyltransferase 2): implicated via orthology, IEA based on POMT2 (Hsa)
